Organism: Homo sapiens
Source: Enrichr
Each entry lists genes whose proteins contain a domain or belong to a family.

## Fatty acid desaturase domain
Genes: FADS3, FADS6, SCD5, DEGS2, FADS2B, DEGS1, FADS2, FADS1

## Fatty acid hydroxylase
Genes: FA2H, FAXDC2, SC5D, AGMO, MSMO1, CH25H

## FerIin domain
Genes: FER1L4, FER1L6, FER1L5, MYOF, DYSF, OTOF

## Ferlin B-domain
Genes: FER1L4, FER1L6, FER1L5, MYOF, DYSF, OTOF

## Ferlin, C-terminal domain
Genes: FER1L4, FER1L6, FER1L5, MYOF, DYSF, OTOF

## Ferlin, fifth C2 domain
Genes: FER1L4, FER1L6, FER1L5, MYOF, DYSF, OTOF

## Ferlin, fourth C2 domain
Genes: FER1L4, FER1L6, FER1L5, MYOF, DYSF, OTOF

## Ferlin, second C2 domain
Genes: FER1L4, FER1L6, FER1L5, MYOF, DYSF, OTOF

## Ferlin, sixth C2 domain
Genes: FER1L4, FER1L6, FER1L5, MYOF, DYSF, OTOF

## Ferlin, third C2 domain
Genes: FER1L4, FER1L6, MYOF, DYSF, OTOF

## Ferric reductase, NAD binding domain
Genes: DUOX1, DUOX2, NOX4, NOX5, CYBB, NOX1, NOX3

## Ferritin-like diiron domain
Genes: FTHL17, FTMT, FTH1, FTH1P19, FTL

## Ferritin/DPS protein domain
Genes: FTHL17, FTMT, FTH1, FTH1P19, FTL

## Flavodoxin/nitric oxide synthase
Genes: MTRR, POR, NOS3, TYW1, NOS1, NOS2, TYW1B, NDOR1

## Flavoprotein pyridine nucleotide cytochrome reductase-like, FAD-binding domain
Genes: CYB5R3, CYB5R2, CYB5R4, CYB5R5, CYB5R1

## Folate receptor-like
Genes: RTBDN, HHIP, HHIPL2, IZUMO1R, FOLR3, FOLR2, FOLR1, HHIPL1

## Follistatin/Osteonectin EGF domain
Genes: SPARC, FST, SPARCL1, FSTL1, FSTL3

## Fucosyltransferase, N-terminal
Genes: FUT7, POFUT3, FUT6, FUT9, POFUT4, FUT3, FUT5, FUT4

## Furin-like cysteine-rich domain
Genes: INSR, INSRR, ERBB4, ERBB2, ERBB3, EGFR, IGF1R

## G-protein, beta subunit
Genes: CHAF1B, GNB1, GNB3, GNB2, GNB5, GNB4, NLE1

## GAF domain
Genes: PDE10A, PDE2A, PDE6C, PDE5A, PDE6B, PDE6A, PDE11A

## GAR domain
Genes: MACF1, DST, GAS2, GAS2L2, GAS2L3, GAS2L1

## GAT domain
Genes: TOM1L2, GGA3, GGA2, TOM1L1, TOM1, GGA1

## GCC2, Rab binding domain
Genes: RGPD1, RGPD6, GCC2, RGPD8, RGPD3, RGPD2, RGPD5, RGPD4

## GDNF/GAS1
Genes: GFRAL, GAS1, GFRA2, GFRA1, GFRA4, GFRA3

## GHMP kinase N-terminal domain
Genes: MVK, GALK1, FCSK, MVD, GALK2

## GS domain
Genes: ACVR1, ACVRL1, ACVR1C, TGFBR1, ACVR1B, BMPR1A, BMPR1B

## GTPase effector domain
Genes: MX1, DNM1P34, DNM1P46, MX2, DNM1, DNM2, DNM1L, DNM3

## Galactosyltransferase, C-terminal
Genes: B4GALT3, B4GALT4, B4GALT1, B4GALT2, B4GALT7, B4GALT5, B4GALT6

## Galactosyltransferase, N-terminal
Genes: B4GALT3, B4GALT4, B4GALT1, B4GALT2, B4GALT7, B4GALT5, B4GALT6

## Gamma tubulin complex component, C-terminal
Genes: TUBGCP2, TUBGCP3, TUBGCP6, TUBGCP4, TUBGCP5

## Gamma-adaptin ear (GAE) domain
Genes: GGA3, GGA2, AP1G1, AP1G2, GGA1

## Gasdermin, pore forming domain
Genes: GSDME, GSDMD, GSDMC, GSDMB, GSDMA, PJVK

## Glucagon/GIP/secretin/VIP
Genes: ADCYAP1, SCT, GHRH, GCG, GIP, VIP

## Glutamine amidotransferase
Genes: PFAS, CAD, CPS1, GMPS, CTPS2, CTPS1

## Glutamine amidotransferase type 2 domain
Genes: ASNSD1, GFPT1, PPAT, GFPT2, ASNS

## Glycerophosphodiester phosphodiesterase domain
Genes: GDPD1, GDPD2, GDE1, GDPD3, GDPD4, GDPD5, GPCPD1

## Glycine N-acyltransferase, C-terminal
Genes: GLYATL3, GLYATL1B, GLYATL2, GLYATL1, GLYAT

## Glycine N-acyltransferase, N-terminal
Genes: GLYATL3, GLYATL1B, GLYATL2, GLYATL1, GLYAT

## Glycolipid transfer protein domain
Genes: GLTPD2, GLTP, PLEKHA8P1, CPTP, PLEKHA8


Collection: InterPro Domains 2019
